Organism: Homo sapiens
Source: Probes & Drugs

Targets (4):
- BLM (BLM RecQ like helicase): biochemical pActivity 7.1
- KMT2A (lysine methyltransferase 2A): biochemical pActivity 4.75
- LMNA (lamin A/C): biochemical pActivity 6.0
- MEN1 (menin 1): biochemical pActivity 4.75

Compound: R(+)-IAA-94
